# PRDM5 (PR/SET domain 5)

Organism: Homo sapiens
Source: TFLink, small- and large-scale evidence

Targets (83):
- GP6 (glycoprotein VI platelet)
- TLE6 (TLE family member 6, subcortical maternal complex member)
- SYTL2 (synaptotagmin like 2)
- STX18 (syntaxin 18)
- PDE4D (phosphodiesterase 4D)
- DMRTA2 (DMRT like family A2)
- TMPRSS7 (transmembrane serine protease 7)
- ANTXR2 (ANTXR cell adhesion molecule 2)
- SLC7A7 (solute carrier family 7 member 7)
- RMND5A (required for meiotic nuclear division 5 homolog A)
- WWTR1 (WW domain containing transcription regulator 1)
- COLQ (collagen like tail subunit of asymmetric acetylcholinesterase)
- NELL1 (neural EGFL like 1)
- MAP3K7 (mitogen-activated protein kinase kinase kinase 7)
- ANKRD13A (ankyrin repeat domain 13A)
- MUSTN1 (musculoskeletal, embryonic nuclear protein 1)
- ASPA (aspartoacylase)
- STOX2 (storkhead box 2)
- P2RX6 (purinergic receptor P2X 6)
- POR (cytochrome p450 oxidoreductase)
- ASS1 (argininosuccinate synthase 1)
- SDC3 (syndecan 3)
- TTC23 (tetratricopeptide repeat domain 23)
- DNAJB4 (DnaJ heat shock protein family (Hsp40) member B4)
- POMT2 (protein O-mannosyltransferase 2)
- DLG5 (discs large MAGUK scaffold protein 5)
- ARID5B (AT-rich interaction domain 5B)
- LIMCH1 (LIM and calponin homology domains 1)
- BAALC (BAALC binder of MAP3K1 and KLF4)
- AGO2 (argonaute RISC catalytic component 2)
- DHX30 (DExH-box helicase 30)
- VEZT (vezatin, adherens junctions transmembrane protein)
- POPDC3 (popeye domain cAMP effector 3)
- CUL3 (cullin 3)
- LAMC1 (laminin subunit gamma 1)
- ANKS6 (ankyrin repeat and sterile alpha motif domain containing 6)
- ADCY9 (adenylate cyclase 9)
- JMJD1C (jumonji domain containing 1C)
- NT5C2 (5'-nucleotidase, cytosolic II)
- KATNIP (katanin interacting protein)
- AFP (alpha fetoprotein)
- UBE2C (ubiquitin conjugating enzyme E2 C)
- SUN1 (Sad1 and UNC84 domain containing 1)
- CSDE1 (cold shock domain containing E1)
- KDM2B (lysine demethylase 2B)
- SLC19A3 (solute carrier family 19 member 3)
- WDR7 (WD repeat domain 7)
- KIAA0319 (KIAA0319)
- COL25A1 (collagen type XXV alpha 1 chain)
- RAD51B (RAD51 paralog B)
- SH3GLB1 (SH3 domain containing GRB2 like, endophilin B1)
- ABAT (4-aminobutyrate aminotransferase)
- ELF1 (E74 like ETS transcription factor 1)
- DNAH5 (dynein axonemal heavy chain 5)
- WARS1 (tryptophanyl-tRNA synthetase 1)
- MEOX1 (mesenchyme homeobox 1)
- PCARE (photoreceptor cilium actin regulator)
- ATP13A1 (ATPase 13A1)
- KANK4 (KN motif and ankyrin repeat domains 4)
- NOSIP (nitric oxide synthase interacting protein)
- PIPOX (pipecolic acid and sarcosine oxidase)
- CEP350 (centrosomal protein 350)
- ZNF521 (zinc finger protein 521)
- ARPP21 (cAMP regulated phosphoprotein 21)
- STATH (statherin)
- FAP (fibroblast activation protein alpha)
- MDS2 (myelodysplastic syndrome 2 translocation associated)
- MCC (MCC regulator of Wnt signaling pathway)
- PM20D2 (peptidase M20 domain containing 2)
- SAMD13 (sterile alpha motif domain containing 13)
- HMGA2 (high mobility group AT-hook 2)
- MALSU1 (mitochondrial assembly of ribosomal large subunit 1)
- ALOX15 (arachidonate 15-lipoxygenase)
- LIMA1 (LIM domain and actin binding 1)
- STRC (stereocilin)
- FCRLA (Fc receptor like A)
- CTBP2 (C-terminal binding protein 2)
- ERICH1 (glutamate rich 1)
- CREB1 (cAMP responsive element binding protein 1)
- SULF1 (sulfatase 1)
- ZEB2 (zinc finger E-box binding homeobox 2)
- WSCD1 (WSC domain sialate O sulfotransferase 1)
- SUCNR1 (succinate receptor 1)
